Gene list: Cisplatin
Species: Homo sapiens
Database: Enrichr library PhenGenI Association 2021
Set type: genes mapped to variants associated with a trait
Resource: https://www.ncbi.nlm.nih.gov/gap/phegeni

Genes (66):
SRSF10P2, HMGN1P11, MGC12916, POU6F1, VAV3, HCG22, YTHDF1P1, ZNF236, LINC01081, LPP, CENPC, SUMO2P11, ST6GALNAC5, RPLP0P11, MIR548AG1, OSBPL5, MIR8062, C6orf15, TRI-TAT2-1, MRGPRX1, WFS1, LINC00395, KRTAP11-1, MGMT, FAM167A-AS1,
ARHGAP35, MAP1LC3B2, RPS23P3, MIR3145, AGR3, RIOK2, TRR-TCG4-1, HTATIP2, RPS18P12, RPL32P28, KRTAP19-8, FAM167A, RPL21P17, COTL1P1, AGR2, LINC01163, DBX1, RPL17P19, MAPK4, LINC01107, PCDH9, EXOC5P1, ARL2BPP1, RPL26P17, FAF2,
CCDC59, TWIST2, HNF4GP1, ZFP36L2, MRPL19, MIR5007, CNTN4, VN1R57P, NHSL1-AS1, DTNB, TRX-CAT1-3, IFNLR1, SPRING1, TBC1D27P, SCARA5, PTPN5
